positive regulation of kinase activity (GO:0033674)
Mus musculus, miEAA, GO Annotations indirect mature

microRNAs (111):
mmu-let-7b-5p mmu-miR-10a-5p mmu-miR-10b-5p mmu-miR-1192 mmu-miR-1195 mmu-miR-1199-5p mmu-miR-124-5p mmu-miR-125b-5p mmu-miR-128-3p mmu-miR-129-5p mmu-miR-133a-3p mmu-miR-139-5p mmu-miR-140-5p mmu-miR-146a-3p mmu-miR-148a-3p mmu-miR-149-5p mmu-miR-15a-5p mmu-miR-17-5p mmu-miR-181a-5p mmu-miR-185-5p mmu-miR-1896 mmu-miR-1927 mmu-miR-1930-5p mmu-miR-199a-5p mmu-miR-1a-3p
mmu-miR-200a-3p mmu-miR-200b-3p mmu-miR-200c-3p mmu-miR-204-5p mmu-miR-2139 mmu-miR-218-5p mmu-miR-219a-5p mmu-miR-22-3p mmu-miR-223-3p mmu-miR-24-3p mmu-miR-27a-3p mmu-miR-27b-3p mmu-miR-296-3p mmu-miR-297a-5p mmu-miR-298-5p mmu-miR-29a-3p mmu-miR-29b-1-5p mmu-miR-3064-5p mmu-miR-3081-3p mmu-miR-3082-5p mmu-miR-3085-3p mmu-miR-3088-3p mmu-miR-3089-5p mmu-miR-30a-5p mmu-miR-30c-5p
mmu-miR-30e-5p mmu-miR-3103-3p mmu-miR-323-3p mmu-miR-324-3p mmu-miR-338-3p mmu-miR-339-5p mmu-miR-340-5p mmu-miR-343 mmu-miR-344d-3p mmu-miR-344e-3p mmu-miR-3473a mmu-miR-3473c mmu-miR-34a-5p mmu-miR-34b-5p mmu-miR-362-5p mmu-miR-3971 mmu-miR-410-3p mmu-miR-429-3p mmu-miR-433-3p mmu-miR-466b-3p mmu-miR-466c-3p mmu-miR-466d-5p mmu-miR-466f-3p mmu-miR-466h-3p mmu-miR-466i-5p
mmu-miR-466k mmu-miR-466l-3p mmu-miR-466l-5p mmu-miR-466p-3p mmu-miR-466q mmu-miR-467f mmu-miR-494-3p mmu-miR-495-3p mmu-miR-5101 mmu-miR-5135 mmu-miR-539-5p mmu-miR-546 mmu-miR-665-3p mmu-miR-669c-3p mmu-miR-690 mmu-miR-6902-3p mmu-miR-7008-3p mmu-miR-7026-3p mmu-miR-703 mmu-miR-706 mmu-miR-709 mmu-miR-714 mmu-miR-741-3p mmu-miR-742-3p mmu-miR-743a-3p
mmu-miR-743b-3p mmu-miR-758-3p mmu-miR-759 mmu-miR-760-3p mmu-miR-7b-5p mmu-miR-804 mmu-miR-875-3p mmu-miR-876-5p mmu-miR-882 mmu-miR-9-5p mmu-miR-96-3p
